Organism: Homo sapiens
Source: Harmonizome dataset TargetScan Predicted Conserved microRNA Targets
Set type: microRNA
Association: target gene-microRNA associations predicted using conserved miRNA seed sequences
Measurement: association by computational motif search

Genes (926):
EYA1, LRPPRC, PIP5K1B, ABCA13, LHX1, BPNT2, C16orf95, SS18, AADACL2, CRISPLD2, CHD2, KIF26A, BAZ1A, GABRP, TSPAN7, SLC35A1, PPP4R4, XIAP, MAP3K20, ATL2, STRIP2, TNFRSF19, TBPL1, MTDH, TANC1,
FOXQ1, RCOR1, SMARCAD1, CYB5R4, DNER, MESP1, TRERF1, F2RL1, PGBD5, SNX27, H3-3B, NR2E1, CTNNA1, PALMD, FAT1, CDKN1A, SORCS2, CREBBP, METAP1, TM7SF3, PJA2, DOCK10, MAGEH1, SRSF7, TM6SF1,
GABRA2, PALD1, ZRANB2, ARMC8, YIPF6, STRBP, OTP, ADGRG6, OIP5, FGF9, NCEH1, SS18L1, MBD2, ABHD13, ADGRF4, RAB12, NTS, RPS3A, NKX3-2, IL24, DIXDC1, TJP1, GIMAP4, RBPMS, NOL11,
METTL2B, KIAA1191, HEMGN, KCNMA1, CALCB, ALG6, HELZ, CALCR, RNF6, METTL2A, CEP20, ADGRG4, NR4A1, ABCE1, ATG4C, SYNCRIP, DCTN4, PRSS12, SCN9A, LTN1, FZD5, ATP13A3, MEGF9, CALCA, RC3H2,
ARHGAP36, OLFM3, COPS4, TMEM168, HIVEP2, CIP2A, ZBTB34, MMS22L, NUP93, TRAF3, FMR1, ANGPTL1, HYCC1, AGPAT5, MINAR1, KLF15, CEP57, GALNT12, IKZF4, FUOM, FAT4, TIMM17A, EPB41L4A, ZNF200, AKAP5,
DCUN1D4, LUZP2, LRATD2, ABHD12B, WWC3, TOMM5, CATSPERT, JUNB, PIBF1, ZNF512, RFX4, USP37, ARMCX2, GABPA, GRM7, ASF1A, SMAD2, OXSR1, ARID3A, MYO5B, LGALSL, CEBPG, NOL4L, NPY2R, LHX6,
POLR1D, RGS7, ABI2, CDK19, MFSD1, CDS2, ASXL2, RERE, DNAJC25, RALB, SLC7A9, VAMP4, TXNDC8, PDS5A, TMEM164, RNF139, SMARCA5, KDM6A, HNRNPA1, TSC22D1, KDM2A, BHMT2, RADX, HDAC8, HNRNPA1L2,
SLC25A42, MAK16, PTGS2, RAD51B, HS3ST3A1, CDK17, DUSP7, AKAP9, DST, DSCAM, SEMA3C, MACROH2A1, TBX2, ASB7, LARP1, MED13, MTUS2, NEDD4, SATB1, RBM15, PTPN21, KCNA5, LBH, MAP1B, ZC3H6,
ANK2, NRIP3, GPC4, MEF2D, DCUN1D5, GABBR2, UBE3C, SFRP1, TAF4B, LRRC57, HGSNAT, HNRNPA3, SCUBE1, SRSF11, MLF2, RBBP5, MACROD2, RC3H1, GNA13, PCGF5, AGFG1, PGM2L1, UBN1, WASHC5, ARID2,
SEMA4D, SHQ1, ZFTA, TBX5, FNIP1, WBP11, LMO4, SLC41A2, C9orf40, WAC, EYA4, LZTS2, LACC1, CNN3, SUCLG2, FBXW11, HP1BP3, LRRC1, CIB2, COL13A1, TNKS2, KIAA0753, MORF4L1, PKIA, SLC31A1,
SPAST, ZNF280D, BNC1, GPD2, TRMT10B, JAZF1, USP12, CSNK1D, LRRC55, ERG28, CNKSR2, MBNL1, PHF20L1, CCNA2, ST14, KLHL1, UTY, FZR1, AKAP1, RFX7, IPMK, YEATS2, USP13, MTMR12, DLG2,
SPATA6L, ALPK2, GPATCH8, RREB1, MLLT11, BCAT1, CASC3, YWHAB, PDGFRA, ANKRD17, SLC26A4, HNRNPD, CFTR, ZMYM6, TCERG1, H3-3A, UBQLN1, PDIA3, BCL11B, HUWE1, CREB1, NSL1, PPP1R8, SLC7A11, CXADR,
BCL7B, MEIOC, MYSM1, PWWP2A, NDST1, CIART, RNF2, TMED10, AZIN1, SPIN1, SETD1B, SOSTDC1, PBX3, KMT5B, MFSD6, ZNF654, ENOX2, TBC1D32, RHOB, ZMYND8, PAM, HOXA13, CWC22, MAFG, CNNM4,
FZD10, ESRRG, PCDH17, RAB1A, ZEB2, RUNX1, NIPAL2, CNTNAP2, FOXN3, GRIK2, TEX101, DEPDC5, HMGN5, RBM33, USF3, FUT9, STAT5A, USP21, DDX6, KMT2C, SVEP1, HUNK, STYX, SLC39A10, MAPK1,
HOXC6, CACNB4, GNG2, PLA2G12A, EIF4H, C1orf115, C19orf47, TENT4A, TNRC6B, XPO1, VEZT, EFNB1, TRIB2, WDR76, ARFGAP3, DKK2, OAZ1, SEMA6D, PPP1R14C, ABCG4, SCRT2, SERBP1, UBR5, ZBTB43, EHF,
SNX2, SHC4, CPEB2, CRY2, ENY2, SH3KBP1, RAB22A, C5orf22, TCF7L2, DUSP2, TTC9, YWHAQ, FOXJ3, AOPEP, MCFD2, SAMTOR, ZBTB7B, PFKM, SGCB, RCN2, PAK6, SMU1, NEK7, CHN2, CALCOCO1,
ENKUR, CLK2, PCNX4, EFNB2, GFPT1, WASF1, ZDBF2, ANKRD49, CHMP1B, XKR6, PPHLN1, RBFOX1, CNIH2, TRA2B, ARID4B, GCOM1, IKZF2, DMD, SMURF1, PKNOX1, OTUD1, SOX21, COIL, GATA2, SPRYD7,
TFE3, NFIB, PLEKHB2, SPRY4, HTR2C, BHLHE41, ZNF644, MAPK9, EXOC6, FAM169A, MAP4, ZDHHC14, ZNF793, LMO3, UQCRQ, GANAB, CEMIP2, CMPK1, HDAC1, INAVA, GJC1, SUPT16H, FZD2, AP3M1, COMMD3-BMI1,
DENND1A, GAD1, SRSF6, BMI1, ATRN, CTBP1, CYP26B1, PPP4R3A, ARHGAP18, KIF1B, DCLK1, IQCJ-SCHIP1, FBLN1, FAM91A1, FLRT2, PER1, CDK13, PHOX2B, PTPN14, SVIL, S100B, SCHIP1, ARHGAP32, ZCCHC12, G3BP2,
TNIP3, DDX42, ZCCHC3, TTC33, ZC3H12D, BEND4, TTC39C, DLL1, RFLNB, GDNF, SWAP70, ZNF280B, ELAPOR1, ATP6V0B, OPA1, MICAL3, PAFAH1B2, PLPPR5, ATXN1L, NAV3, SAMD4A, ARHGEF9, FBXO3, CCN4, SLC35G1,
HNRNPF, NOL4, SDHC, ST8SIA3, FGF12, LHX2, ARPP21, PPM1H, ERLEC1, STX1A, EGR2, RPH3A, RSKR, PKIG, SPRY2, ZC3H12B, CORO1C, CACHD1, PABIR2, PTGER4, RNF141, SPRED1, DNAAF2, KPNA4, FUBP1,
TSPAN18, TGFBR3, SPAG9, LHX8, SYT14, BAZ2A, PANK1, SYN2, HTRA3, TMEFF2, ARHGEF3, UBE2E3, ZFHX4, FRS2, TAB2, BET1, EEA1, NUP50, COPS2, BTRC, TFCP2, ST3GAL3, YPEL1, PARD6B, PRR14L,
TMEM165, MAB21L1, USP36, SNAP25, TTC28, ADGRL2, NSFL1C, KDELR2, CPNE8, CUL5, GPR180, MLLT10, ZBTB44, KCTD16, TET3, SNRPN, MORF4L2, ATP8A1, SPRY1, MYO5A, C12orf43, PPP1R17, TGFBR1, NAA50, GLIS3,
KAT6B, NEXMIF, GEMIN8, PCNX1, PCBP2, HIRA, GUCY2D, UBQLN2, GAS7, NPL, CREBZF, MCMBP, TRAPPC10, HYCC2, PABPC5, TSHZ2, DSC3, MARK2, SPTSSA, PHAF1, PBX1, MMAA, ADAMTSL1, MB21D2, MED26,
CCSER2, RCAN2, THUMPD1, KDM4B, FRAS1, CELF1, BMPER, DELE1, ASCL1, ARHGAP5, SMOC1, NAPEPLD, MRTFB, STAG2, HNRNPA2B1, NRL, HSPA5, GRM5, RAD23B, NCS1, MAGEL2, HOXA9, CETN1, DLX1, REEP1,
YPEL2, ARL4C, KLHL24, CDH6, FAM120A, SCAI, MYORG, PCSK1, MARCHF1, WDR33, PRTG, POGZ, FBXO45, DENND6A, RB1CC1, LINC02898, PSPH, FOXO3, BNC2, HMGN4, PLA2G15, SAR1A, LIFR, PRKAA1, MMP19,
HNRNPC, PKD2, KCNJ13, USP8, AKR1B1, USP47, GFRA1, NRIP1, BCL7A, TMEM106B, FOXA2, SLITRK4, REV1, RASGRP1, HNRNPU, ZNF24, SHROOM3, PRP4K, LRRC8A, PPP3R1, AUTS2, ZDHHC21, MIER1, RAP2B, ILF3,
HLTF, EIF5B, PAPOLG, TCEANC2, APP, AEBP2, PCDH9, PHF21A, SLC23A2, LRRC8B, ATP2C1, DOC2A, CRIM1, UQCC1, CASP3, RIC1, ETV6, MLF1, RYBP, NHLH2, ARRDC3, RUNX3, PSD, PPFIBP1, RAP1GAP2,
CANX, COMMD2, RNF144A, ARHGEF7, SH3GL2, SPTBN1, ELAVL2, PPP2R2A, MTG2, MRAP2, SURF4, SV2B, TCF4, HS2ST1, PITPNA, NYAP2, ARK2C, YWHAZ, USP6, SHC3, RRAGD, HLF, BCLAF3, MARCKS, CTBP2,
ATP8B2, RNF44, NCOR1, STK4, CELF2, PPP1CB, SEPTIN2, TPM3, HK1, RPGRIP1L, TMEM64, PRDM1, POLE4, GNAI3, C1QL2, U2SURP, WASF3, CYB5B, PHF2, RCOR3, DCC, SMARCC1, CNOT6, IDE, ZPLD1,
NR3C1, DPY19L1, F13A1, KPNA6, KLHL28, TYW5, UBE2QL1, BTG1, GPR82, SGSM2, EBF3, RNF166, MAPRE2, SRSF3, PIGM, KAT7, PEBP1, SLF2, FAM53B, XRN1, SEC22A, FOXO1, SCARB2, SCNN1G, AKAP6,
ZDHHC5, RBFOX2, ZNF148, STIM2, ADAMTS5, EYA3, HES5, ENAH, ELOVL6, POU4F2, XK, TFDP2, SPOPL, ZMYM2, UHMK1, ZNF516, PRR3, NFYA, TRIM25, PTPN3, NRGN, CEP350, MAP2, PHF20, GRIN3A,
KAT6A, EBF1, NCOA3, MATR3, MAP3K13, REEP3, SEPHS1, TRIM2, CELF3, ANKRD12, TRABD2B, SRGAP1, CNOT6L, DENND1B, TSPYL1, SH3BGRL2, NRARP, JAKMIP3, KLHL5, ITPRIPL2, KLHL6, ZNF292, MEF2C, NLK, FARP1,
IGF1R, TMEM260, CACNA1E, PPM1A, ZFAND5, SEMA5A, HR, MNT, ZMIZ1, CAMSAP2, DUSP9, RLIM, NRP2, IPPK, NUFIP2, AP1G1, RAB14, TENT4B, CAMK2D, KCNJ16, RORA, DENND5B, CSRNP3, STRN, DNAL1,
SMARCD1, RICTOR, TMEM121B, SEMA6A, SSPN, LRP6, NEDD9, SSR1, ACAP2, PELI2, MTMR3, PRKCA, VTA1, CCDC85C, ONECUT2, RIMS1, NEGR1, TENM2, RPRD1A, GPR85, GABRB2, EPM2AIP1, SHANK2, BACH2, USP46,
NFIA, BCL11A, HDX, PHACTR2, LPP, HCN1, MBNL3, HMGB1, DCTN5, CADM2, WDTC1, DBT, NANP, LIN54, BRWD3, DGKB, PGAP1, TENM1, SETBP1, ACVR2B, NFAT5, TMEM170B, SELENOI, UCHL5, SOCS7,
CCDC6, RBBP9, MPRIP, PPM1E, KATNAL1, ADARB2, KCNK10, SPRY3, LSM8, UNC5C, EIF4E3, FNDC3A, PAG1, LDLRAD4, TMED5, ZNF652, RNF169, KPNA1, TEAD1, SH3PXD2A, TMEM236, IFNLR1, SHROOM4, ANKRD13C, MCTS1,
DICER1

Gene set: hsa-miR-4719
Link: http://www.targetscan.org/cgi-bin/targetscan/vert_70/targetscan.cgi?mirg=hsa-miR-4719
